Organism: Homo sapiens
Source: Harmonizome dataset GWASdb SNP-Phenotype Associations
Set type: phenotype
Association: gene-phenotype associations by manual GWAS curation
Measurement: genetic association by data aggregation from genome-wide association and other genetic association studies

Genes (60):
NEDD4, FTO, IGFBP5, DNAH10, RBFOX1, ADAMTS9-AS2, TAF4B, SNX29, BACH2, RORA, TSHR, OPCML, SLC7A10, KCND3, MAD2L2, NR3C2, QPCTL, SLC39A11, TP73, MICA, KCNH5, SORBS2, FOXP1, WDR49, HAPLN1,
TSBP1, PCDHA9, CADM2, NSUN2, TLE1, ADCY2, PSAT1, TBXT, RREB1, GPC6, SLC15A5, ZFAT, SIK3, SLC22A8, RANBP17, PMS1, RHBG, STXBP6, ITPKB, BACH1, GPATCH2, ZNF664, MGAT5, PEBP4, MYO3B,
LHPP, KSR2, LARGE1, RPS14, CNTN6, SMAD6, RORB, MYCBPAP, CNTNAP2, ADAMTS2

Gene list: abnormality of connective tissue
Any abnormality of the soft tissues, including both connective tissue (tendons, ligaments, fascia, fibrous tissues, and fat). (Human Phenotype Ontology, HP_0003549)
Link: http://jjwanglab.org/gwasdb/gwasdb2/gwasdb2/go_trait/HP:0003549
